nitrate transmembrane transport
Escherichia coli K-12, Gene Ontology annotations

The directed movement of nitrate into, out of or within a cell, or between cells, by means of some agent such as a transporter or pore.

Identifier: GO:0015706
Parent terms: is a transmembrane transport; is a nitrate import
Aspect: biological process
Evidence codes: EXP inferred from experiment; IBA biological aspect of ancestor; IEA electronic annotation; IMP mutant phenotype

Genes annotated directly (2):
- narK (nitrate:nitrite antiporter NarK): involved in, IMP PMID:2668029; IEA; IBA
- narU (nitrate/nitrite transporter NarU): acts upstream of or within, EXP PMID:11967075; EXP PMID:18691156 | involved in, IEA; IBA
